Gene list: PodNet: protein-protein interactions in the podocyte Mus musculus WP2310
Species: Mus musculus
Database: Enrichr library WikiPathways 2016
Set type: genes taking part in a curated pathway
Resource: http://www.wikipathways.org/index.php/Download_Pathways

Genes (305):
Dnm1, Parva, Pla2r1, Vangl2, Efnb1, Khdrbs3, Ptgs2, Ywhab, Sema3a, Adam10, Pdss2, Slc4a1, Lims1, Kirrel1, Bcam, Ralgps1, Cdkn2a, Pdcd6ip, Cdkn1a, Lmx1b, Cd2ap, Rabgef1, Src, Dnm2, Map1lc3a,
Mapk8ip3, Cbl, Vasp, Bcar1, Fras1, Ncstn, Pik3cd, Hey1, Col4a5, Sp1, Tgfbr1, Arpc1b, Olfm1, Plcg1, Rph3a, Itga6, Tsg101, Spp1, Arhgap35, Cyp26a1, Cask, Robo1, Crim1, Bad, Shc1,
Angpt1, Nfatc3, Ccnd1, Rab3a, Pdpn, Igf1, Igfbp2, Fktn, Palld, Pak1, Tgfb1, Cxcl12, Cmip, Lamb2, Agtr1a, Myh9, Camk2g, Tbxa2r, Plekhh2, Hif1an, Vcl, Coq6, Sh3kbp1, Kdr, Sv2b,
Zhx3, Actr2, Angptl4, Bmp4, Dnm3, Arrb2, Cgn, Cdh3, Pax2, Inf2, Epb41l5, Rhoa, Sptan1, Nid1, Ccn2, Mpz, Arpc2, Igfbp7, Synpo, Cxxc5, Patj, Plce1, Rarb, Braf, Psenen,
Crb2, Nrn1, Aph1a, Inppl1, CTSV, Cxcl10, Ctnnd1, Tcf21, Zhx2, Yes1, Akt1, Actb, Agrn, Itgb1, Nr2f2, Kirrel2, Insr, Vangl1, Tgfb3, Angptl2, Ext1, Smad3, Rbpj, Cdk5, Nid2,
Nrp1, Snai1, Vdr, Fyn, Ctnna3, Sptbn1, Pak2, Arpc3, Camk2b, Nrxn1, Sh2d4a, Slc43a1, Itga3, Prkaca, Clic5, Psen2, Utrn, Mafb, Ccni, Itgb3, Camk2a, Notch3, Myoc, Scrib, Rac1,
Tgfb2, Pik3c2a, Aph1b, Ptk2, Smurf1, Gne, F3, Vegfa, Notch2, Rapgef2, Fcgrt, Cfh, Grb2, Zhx1, Dbn1, Arhgdia, Sult1b1, Smad7, Prkca, Lasp1, Itgav, Ptpro, Kank2, Ldb1, Pick1,
Sdk1, Rab4b, Ctnna1, Smarcal1, Wwc1, Rara, Cxcl16, Nphs2, Vhl, Tln1, Nck1, Nckipsd, Bmpr1a, Ilk, Capza2, Arpc4, Pik3r2, Magi2, Fat1, Sulf1, Ppp3ca, Wt1, Dicer1, Lama5, Lrrc7,
Arhgap24, Notch1, Magi1, Capzb, Hif1a, Csk, Egln3, Angptl3, Nphs1, Robo2, Col18a1, Slc29a4, Col4a4, Dag1, Nck2, Dvl2, Pard3, Mc1r, Itgb5, Rab4a, Prkci, Vav2, Arpc5, Cdkn1b, Actn4,
STRA13, Notch4, Lims2, Myo1e, Pik3cb, Tgfbr2, Pik3r1, Igsf5, Prkce, Crk, Lgals1, Sparc, Atg5, Wif1, Cxadr, Ctnna2, Col4a3, Prkacb, Baiap2, Ptger4, Jup, P4ha1, Ccn1, Tns2, Rxra,
Capza1, Epas1, Pik3ca, Nherf2, Bmp7, Enah, Myh10, Ctnnb1, Scel, Kcnma1, Krt7, Plaur, Smad6, Igfbp3, Cdk5r1, Uchl1, Adcy1, Sirpa, Actr3, Ripor1, Kirrel3, Egln2, Itgb4, Pkd2, Ocln,
Tcf3, Lamc1, Ntrk3, Birc5, Wnt1, Trpc6, Tjp1, Pxn, Ezr, Iqgap1, Adipor1, Bcl2, Tln2, Cd151, Psen1, Ddr1, Camk2d, Cttn, Wtip, Smad2, Tagln, Foxc2, Pard6a, Hspg2, Itga2,
Sema3f, Igf1r, F11r, Met, Ddn
